Organism: Homo sapiens
Source: KEA3, STRING library
Content: functional partners from STRING

Associated proteins (1401):
A1BG-AS1, AAK1, ABCC8, ABHD14B, ABHD3, ACBD7, ACCS, ACCSL, ACER3, ACHE, ACSL3, ACSL4, ACSS1, ACSS2, ACSS3, ACTN1, ACTN2, ACTN3, ACTN4, ACTR1A, ACTR1B, ACTR3, ADAM10, ADAM18, ADAM2,
ADAM22, ADAM30, ADAM32, ADAMTS17, ADAMTS9, ADCK2, ADCY1, ADCY2, ADCY3, ADCY4, ADCY5, ADCY6, ADCY7, ADCY9, ADGRL3, AGMO, AIF1, AIF1L, AK2, AKAP8, AKNA, AKT1, AKT2, AKT3, ALOX12B,
ALOX15B, ANAPC1, ANK1, ANK2, ANK3, ANKHD1, ANKRD2, ANKRD30BL, ANKRD55, ANP32B, AP3S2, APLP2, APP, AQP3, AQP8, ARAP1, ARF1, ARF3, ARF4, ARF5, ARF6, ARHGEF11, ARL1, ARL10, ARL11,
ARL13B, ARL14, ARL15, ARL16, ARL17A, ARL17B, ARL3, ARL4A, ARL4C, ARL4D, ARL5A, ARL5B, ARL5C, ARL6, ARL8A, ARL8B, ARL9, ARRDC1, ARRDC2, ARRDC3, ARRDC4, ARRDC5, ASF1A, ASF1B, ATAD2,
ATAD2B, ATF1, ATF2, ATF4, ATF6, ATF6B, ATG12, ATG4A, ATG4B, ATG4C, ATG4D, ATG5, ATG7, ATMIN, ATP1A1, ATP1A2, ATP1A3, ATP2A1, ATP2A2, ATP2A3, ATP2B1, ATP2B2, ATP2B3, ATP2B4, ATP2C1,
ATP2C2, ATP6V0E2, ATP8A1, ATR, AURKA, AURKB, AURKC, AXIN1, AXIN2, B3GNT2, BAG3, BCHE, BCL11A, BCL6, BDH1, BDNF, BECN1, BEND7, BIN1, BIN3, BLK, BMAL1, BMP2, BMP4, BNIP3,
BRD8, BRSK1, BRSK2, BTBD1, BTBD17, BTBD2, BTBD3, BTBD6, BTN2A2, BUB1B-PAK6, C2CD4A, C2CD4B, C5orf63, CABP1, CABP2, CABP4, CABP5, CABP7, CACNA1A, CACNA1B, CACNA1C, CACNA1D, CACNA1E, CACNA1F, CACNA1S,
CACNB2, CADPS, CADPS2, CALB1, CALB2, CALM1, CALM2, CALM3, CALML3, CALML4, CALML5, CALML6, CALN1, CALR, CAMK1, CAMK1G, CAMK2A, CAMK2D, CAMK2G, CAMK4, CAMKK1, CAMKK2, CAMSAP1, CAMTA2, CAPN1,
CAPN10, CAPN2, CAPN3, CAPN5, CAPN6, CAPN8, CAPN9, CASP2, CASP7, CASR, CAT, CCDC25, CCDC3, CCDC39, CCNB1, CCNB2, CD22, CD34, CDC123, CDC20, CDC25A, CDC25B, CDC25C, CDC42, CDC42EP2,
CDC42EP4, CDC7, CDCA7, CDH8, CDK1, CDK10, CDK14, CDK15, CDK16, CDK17, CDK18, CDK2, CDK20, CDK3, CDK4, CDK5, CDK5R1, CDK6, CDK7, CDK9, CDKAL1, CDKL1, CDKL2, CDKL4, CDKN2A,
CDKN2B, CDX1, CDX2, CELSR1, CERK, CERS2, CERS4, CERS5, CERS6, CETN1, CETN2, CETN3, CFL1, CFL2, CHCHD3, CHCHD6, CHD5, CHD6, CHD8, CHEK1, CHEK2, CHN2, CHP1, CHP2, CHRM1,
CHRM3, CHRM5, CIB1, CIB2, CIB3, CIB4, CKAP2, CKS2, CLEC16A, CLHC1, CLN6, CLSTN1, CLSTN2, CLTC, CLTCL1, CLXN, CNGA1, CNGA2, CNGA3, CNNM2, CNNM4, COL24A1, COL4A1, COL4A2, COL4A4,
COL4A5, COL4A6, CPLANE2, CPLX1, CPLX3, CPNE9, CPT1B, CRB1, CRB2, CREB1, CREB3, CREB3L1, CREB3L2, CREB3L3, CREB3L4, CREB5, CREBBP, CRELD1, CREM, CRTC1, CRY2, CS, CSK, CSNK1A1, CSNK1A1L,
CSNK1G2, CSNK1G3, CSNK2A1, CSNK2A2, CSNK2A3, CTDNEP1, CTDP1, CTDSP1, CTDSP2, CTDSPL, CTDSPL2, CTNNB1, CTNND2, CTSB, CTSH, CTTNBP2, CUL3, CXCL8, CYP11A1, CYP11B1, CYP11B2, CYP2B6, DAB1, DBR1, DCPS,
DECR1, DENND2D, DGKB, DGKG, DICER1, DIRAS1, DIRAS2, DIRAS3, DLG1, DLG2, DLG3, DLG4, DMBX1, DMC1, DMD, DNAH3, DNAH5, DNAJA3, DNAJC11, DNAJC15, DNAJC27, DNAJC5, DNAJC5B, DNASE2, DNASE2B,
DNM1, DNM1L, DNM2, DNM3, DOCK5, DPP6, DRC8, DRC9, DRD1, DRD5, DST, DSTN, DTNBP1, DUSP14, DUSP18, DUSP21, DUSP9, DVL1, DVL2, DVL3, DYSF, ECT2L, EDA, EEF1G, EEF2,
EEIG1, EFCAB11, EFCAB13, EFCAB3, EFCAB6, EFCAB7, EFCAB8, EFCAB9, EFHD1, EFHD2, EGFL7, EGFL8, EGFLAM, EGFR, EHBP1, EHBP1L1, EIF2S1, EIF3B, EIF3C, EIF4A1, EIF4G3, ENPP1, ENTPD6, EP300, EPAS1,
EPHA4, EPHB1, EPS15, EPS15L1, ERAS, ERC1, ERC2, EXT2, FABP6, FADS1, FANCD2OS, FBXL12, FBXL13, FBXL7, FBXO16, FBXO24, FBXW10, FBXW10B, FBXW2, FBXW7, FBXW8, FBXW9, FER1L6, FGD3, FGF3,
FHIT, FHL5, FIS1, FITM2, FLT3, FMR1, FOXA1, FOXA2, FOXO3, FRK, FSIP2, FST, FTO, FXR1, FXR2, FYN, FZD1, FZD2, FZD5, FZD7, FZD8, G6PC2, GABRB1, GABRB2, GABRB3,
GAK, GAPDH, GAPDHS, GART, GATA2, GATA3, GCC1, GCG, GCH1, GCK, GCKR, GEM, GINS1, GIPR, GLIS3, GLO1, GNAL, GNAZ, GNPDA2, GNRHR, GPN2, GPR37L1, GPR83, GPX4, GRB14,
GRB2, GRIA1, GRIA2, GRIA3, GRIA4, GRIK1, GRIK2, GRIK3, GRIN1, GRIN2A, GRIN2B, GRIN2C, GRIN2D, GRM1, GRM2, GRM3, GRM4, GRM5, GRM6, GRM7, GRM8, GSK3A, GSK3B, GSTA4, GTF2H2,
GUCA1A, GUCA1B, GUCA1C, GUCY2D, GUCY2F, GUK1, GYS1, GYS2, H2AZ1, H2AZ2, H3-3A, H3-3B, H3-4, H3-5, H3-7, H3C1, H3C10, H3C11, H3C12, H3C13, H3C14, H3C15, H3C2, H3C3, H3C4,
H3C6, H3C7, H3C8, HAAO, HACD1, HASPIN, HCK, HDAC1, HDAC4, HDAC5, HDAC6, HEATR5A, HHEX, HIF1A, HMCN2, HMG20A, HMGA2, HMGCR, HNF1B, HNF4A, HORMAD1, HORMAD2, HPCA, HPCAL1, HPCAL4,
HPGD, HRAS, HSF1, HSF2, HSF4, HSF5, HSFX1, HSFX2, HSP90AA1, HSP90AB1, HSP90B1, HSPA1A, HSPA1B, HSPA1L, HSPA2, HSPA5, HSPA8, HTR2C, HTT, IFI27L2, IFT81, IGF1R, IGF2BP2, IGFBP2, IGSF21,
IL5, IMMP1L, IMMT, INS, INSRR, IPMK, IRAK1, IRAK4, IRS1, ITGB6, ITIH2, ITIH3, ITIH4, ITIH5, ITIH6, ITPKA, ITPR1, ITPR2, ITPR3, JAG2, JAGN1, JAKMIP1, JAZF1, JUN, KAT2B,
KATNB1, KCNA10, KCNAB1, KCNAB2, KCNAB3, KCNB2, KCNC1, KCND2, KCND3, KCNH1, KCNH2, KCNH3, KCNH4, KCNH6, KCNH7, KCNH8, KCNIP1, KCNIP2, KCNIP3, KCNIP4, KCNJ11, KCNK16, KCNMA1, KCNMB1, KCNQ1,
KCNU1, KCTD15, KCTD4, KIF11, KIF16B, KIF1B, KIF20A, KIF20B, KIF3A, KIF3B, KIF3C, KIF5A, KIF5C, KLF11, KLF14, KLHL42, KRAS, LAMC1, LAMC3, LAMP1, LCK, LGR4, LGR5, LHFPL4, LHX2,
LHX9, LIN7C, LMO1, LPXN, LRGUK, LRIG3, LRRK1, LRRK2, LRTM3, LYN, MACF1, MAEA, MAF1, MAG, MAGI3, MAP2, MAP2K1, MAP2K2, MAP2K3, MAP2K4, MAP2K5, MAP2K6, MAP2K7, MAP3K1, MAP3K2,
MAP3K3, MAP3K8, MAPK1, MAPK10, MAPK11, MAPK12, MAPK13, MAPK14, MAPK15, MAPK3, MAPK4, MAPK6, MAPK7, MAPK8, MAPK8IP1, MAPK8IP2, MAPK8IP3, MAPK9, MARCHF11, MBNL3, MC4R, MCM10, MEF2A, MEF2B, MEF2C,
MEF2D, METAP2, MFN1, MFN2, MICU2, MINAR1, MITF, MMGT1, MOS, MPDZ, MPP2, MPZL3, MRAS, MTCH2, MTHFR, MTMR14, MTNR1B, MUC7, MUS81, MUSK, MYC, MYCBP2, MYH1, MYH10, MYH11,
MYH2, MYH6, MYH7, MYL1, MYL10, MYL11, MYL12A, MYL12B, MYL2, MYL3, MYL4, MYL5, MYL6, MYL6B, MYL7, MYL9, MYLK, MYO18A, MYO18B, MYO1D, MYO1H, MYO3A, MYO5A, MYO5B, MYO5C,
MYO6, MYO9A, MYOD1, MYOF, MYT1, MYT1L, NAE1, NALCN, NAPB, NASP, NCALD, NCOR1, NCS1, NDEL1, NDUFA9, NEGR1, NEIL2, NEK2, NEK6, NEK7, NEUROD1, NEUROD6, NFAT5, NFATC1, NIM1K,
NKAIN4, NLN, NMNAT1, NOC4L, NOL4, NOL4L, NOS3, NOTCH1, NOTCH2, NOTCH2NLA, NOTCH3, NOX5, NPR3, NR3C2, NR4A2, NR5A1, NRAS, NRBP1, NRF1, NRSN1, NRXN1, NRXN2, NRXN3, NSD3, NSF,
NT5C2, NT5DC4, NTN1, NTRK2, NTRK3, NUAK2, NUBP1, NUCB2, NUDC, NUDCD3, NUDT3, NUFIP2, NUMB, NUMBL, NXPH1, NYAP2, OCM, OCM2, ODAD2, OPA1, OPN4, OPTN, OR52H1, OR5V1, ORAI2,
ORAI3, OSBP, OSBP2, OSBPL10, OSBPL1A, OSBPL2, OSBPL3, OSBPL6, OSBPL7, OSGEP, OTOF, OXSR1, P2RY10, P2RY14, P4HB, PAAF1, PAK1, PAK2, PAK3, PAK4, PALS2, PARK7, PARP1, PARP2, PARP3,
PATJ, PAX4, PBK, PCED1A, PCK1, PCLO, PCP4, PCSK1, PCSK2, PCYT2, PDCD2L, PDIA3, PDIK1L, PDP1, PDP2, PDPK1, PDZD7, PECR, PEPD, PFKFB1, PFKFB2, PFKFB3, PFKFB4, PGBD5, PGM2L1,
PHF21A, PI4KB, PIK3AP1, PIK3C3, PIK3CG, PIK3R1, PIM1, PIM2, PIM3, PINK1, PIP4K2A, PIP4P1, PKD2, PKD2L1, PKMYT1, PLCB1, PLCB2, PLCB3, PLCB4, PLCD1, PLD1, PLD2, PLEK, PLEKHM3, PLIN5,
PLPP5, PLTP, PLXDC2, PLXNB1, PNMA8B, POGZ, POTEE, POTEG, POTEI, POTEJ, POTEM, PPARG, PPEF1, PPEF2, PPFIA2, PPM1A, PPM1E, PPM1F, PPME1, PPP1CA, PPP1CB, PPP1CC, PPP1R10, PPP1R12A, PPP1R12B,
PPP1R12C, PPP2CA, PPP2CB, PPP2R1B, PPP2R2A, PPP3CA, PPP3CB, PPP3CC, PPP3R1, PPP3R2, PPP4C, PPP5C, PPP5D1P, PPP6C, PRDX1, PRDX2, PRDX3, PRDX4, PRKAA1, PRKAA2, PRKACA, PRKACB, PRKACG, PRKAR1A, PRKAR1B,
PRKCQ, PRKG1, PRKN, PRKX, PROX1, PRRT3, PSD, PSD3, PSEN1, PSEN2, PSMC3IP, PSMD3, PSMD6, PSME3IP1, PTBP2, PTEN, PTK7, PTPRD, PTPRF, PTPRS, PVALB, PYCR3, PYGL, PYROXD2, QPCTL,
R3HDM1, R3HDM2, R3HDML, RAB11A, RAB11B, RAB12, RAB14, RAB25, RAB2A, RAB2B, RAB39A, RAB39B, RAB3A, RAB3B, RAB3C, RAB3D, RAB42, RAB4A, RAB4B, RAB7A, RABL2A, RABL2B, RAC1, RAC2, RAC3,
RAD1, RAD17, RAD50, RAD51C, RAD54B, RAD54L, RAD54L2, RALA, RALB, RALGPS2, RALY, RAP1A, RAP1B, RAP2A, RAP2B, RAP2C, RAPGEF4, RAPGEF5, RASD1, RASD2, RASGRF1, RASGRP1, RASL10A, RASL10B, RASL11A,
RASL11B, RASL12, RBBP6, RBFOX1, RBMS1, RCAN1, RCAN3, RCVRN, RDH14, RDM1, REG4, REM1, REM2, REN, RERG, RERGL, RGS20, RGS7, RHBDL3, RHEB, RHEBL1, RHOA, RHOB, RHOBTB1, RHOBTB2,
RHOBTB3, RHOC, RHOD, RHOF, RHOG, RHOH, RHOJ, RHOQ, RHOT1, RHOT2, RHOU, RHOV, RIMS1, RIMS2, RIPOR2, RIT1, RIT2, RND1, RND2, RND3, RNF17, RPS6, RPS6KB1, RPS6KB2, RPS6KC1,
RPUSD3, RRAD, RRAS, RRAS2, RREB1, RSU1, RUFY1, RUFY3, RUFY4, RYR1, RYR2, RYR3, SAXO6, SBK1, SCGN, SCN1A, SCN2A, SCN3A, SCNN1G, SDCCAG8, SDHAF4, SEC31A, SEC31B, SEC61A1, SEC61A2,
SEPHS1, SEPHS2, SERPINB6, SFMBT1, SFMBT2, SFN, SFXN3, SGK1, SGK2, SGK3, SH3RF1, SH3RF3, SHANK1, SHANK2, SHPRH, SHROOM2, SIPA1L3, SIRT1, SLC16A11, SLC16A13, SLC17A2, SLC17A5, SLC17A6, SLC17A7, SLC17A8,
SLC1A2, SLC24A3, SLC25A31, SLC25A33, SLC25A4, SLC25A5, SLC25A6, SLC2A10, SLC2A12, SLC2A13, SLC2A2, SLC2A5, SLC2A6, SLC2A8, SLC30A8, SLC32A1, SLC6A2, SLC8A2, SLC8A3, SLIT1, SLIT2, SLIT3, SMAD4, SMARCA2, SMARCA4,
SMG1, SNAP25, SNAP91, SND1, SOCS5, SOCS6, SOCS7, SOD1, SOD2, SORBS1, SORCS1, SORCS3, SORT1, SOX5, SOX6, SP6, SPAG17, SPATA2, SPATA21, SPEG, SPG11, SPO11, SPOP, SPOPL, SPRY2,
SRC, SRF, SRGAP3, SRPK3, SRR, SSUH2, ST18, STARD10, STIM1, STIM2, STK11, STK16, STK24, STK25, STK26, STK3, STK32A, STK32B, STK32C, STK33, STK38, STK39, STK4, STOX1, STPG3,
STX10, STX12, STX1A, STX1B, STX6, STX8, SULT1E1, SVIL, SYN1, SYN2, SYN3, SYNRG, SYT1, SYT11, SYT13, SYT2, SYT3, SYT4, SYT7, SYTL5, TACC3, TADA3, TANC1, TANC2, TATDN2,
TBC1D15, TBC1D17, TBC1D4, TCAIM, TCF7L2, TDRD1, TDRD15, TDRD5, TDRD6, TDRD7, TEN1-CDK3, TENM1, TENM3, TESC, TESPA1, TEX28, TFAM, TFDP1, TFDP3, TGFB1, TGFBI, TH, THADA, THUMPD3, TIAL1,
TIMELESS, TIMM17A, TIMM17B, TIMM50, TINAG, TJP1, TJP2, TLE4, TMCC1, TMCC2, TMEFF2, TMEM14A, TMEM163, TMEM18, TMEM256, TMEM87B, TMPRSS4, TNNC1, TNNC2, TNNI1, TNNI3, TNNT2, TNNT3, TOX2, TP53,
TP53INP1, TP53RK, TPCN1, TPM1, TPM2, TPM3, TPM4, TRAF6, TRAF7, TRDN, TRIM16L, TRIM23, TRIM37, TRIM72, TRIP13, TRPA1, TRPM1, TRPM2, TRPM3, TRPM6, TRPM7, TRPM8, TRPV5, TRPV6, TSC2,
TSPAN8, TSSK1B, TSSK2, TSSK3, TSSK4, TSSK6, TTN, TUBB6, TUFM, TXNIP, UBA3, UBE2E2, UBLCP1, UBQLNL, UCK1, ULK3, UNC13A, UNC13B, UNC13C, UNC5A, UNC79, USH2A, USP32, USP53, UTRN,
VAMP1, VAMP2, VAMP5, VAMP8, VCL, VIM, VPS13C, VPS41, VSNL1, WARS1, WDHD1, WDR54, WDR86, WEE2, WFS1, WNT1, WNT2, WNT2B, WNT3, WNT3A, WNT4, WNT5A, WNT5B, WNT9A, WNT9B,
XPO1, XYLT2, YLPM1, YWHAB, YWHAE, YWHAG, YWHAH, YWHAQ, YWHAZ, ZBED3, ZBTB1, ZBTB40, ZFAND3, ZFAND6, ZMIZ1, ZNF217, ZNF367, ZNF385D, ZNF398, ZNF436, ZNF503, ZNF516, ZNF544, ZNF639, ZNF75A,
ZNF830

Kinase: CAMK1D (calcium/calmodulin dependent protein kinase ID)
